Organism: Homo sapiens
Source: Harmonizome dataset PFOCR Pathway Figure Associations 2023
Set type: pathway

Genes (9):
BMP7, USF2, KCP, SRC, CCN2, HGF, EGFR, SKI, TGFB1

Gene set: PMC3188682__F3
TGFB1/SMAD3 signaling as an integrator of fibrotic mechanisms in the kidney (Pathway Figure Optical Character Recognition, )
Study: PMC3188682
Link: https://pfocr.wikipathways.org/figures/PMC3188682__F3.html
